Organism: Caenorhabditis elegans
Source: Alliance of Genome Resources curated wild-type expression

Genes expressed here (1):
- tph-1 (Biopterin-dependent aromatic amino acid hydroxylase family profile domain-containing protein): (Nematoda Life Stage, in situ reporter) PMID:33378642

Structure: CP3
Male specific cell in ventral cord, not reconstructed
Identifier: WBbt:0004897
Parent terms: is a CP neuron; is a serotonergic neuron
